actin filament depolymerization
Homo sapiens, Harmonizome dataset GO Biological Process Annotations 2023

Disassembly of actin filaments by the removal of actin monomers from a filament. (Gene Ontology, GO_0030042)

Link: http://amigo.geneontology.org/amigo/term/GO_0030042
Set type: biological process
Association: gene-biological process associations from curated gene annotations
Measurement: association by literature curation

Genes (11):
CFL1, CFL2, DSTN, GSN, MICAL1, MICAL2, MICAL3, TWF1, TWF2, VIL1, WDR1
